Organism: Drosophila melanogaster
Source: Gene Ontology annotations
Aspect: molecular function
Evidence codes: IBA biological aspect of ancestor; IEA electronic annotation; ISS sequence or structural similarity

Genes annotated directly (1):
- Plod (procollagen lysyl hydroxylase): enables, IEA; ISS; IBA

GO term: procollagen-lysine 5-dioxygenase activity
Catalysis of the reaction: L-lysyl-[collagen] + 2-oxoglutarate + O2 = (5R)-5-hydroxy-L-lysyl-[collagen] + succinate + CO2.
Identifier: GO:0008475
Parent terms: is a 2-oxoglutarate-dependent dioxygenase activity; is a catalytic activity, acting on a protein
